# lec-1

Organism: Caenorhabditis elegans
Source: WormEnrichr library PPI Hubs BioGRID 2018
Set type: interaction partners of the named gene

Genes (41):
csn-5 plk-3 nex-1 rpl-8 C07E3.3 dnc-2 ndub-10 unc-43 ikke-1 C34F6.9 ajm-1 Y39G10AL.1 ifo-1 C56C10.9 nhr-66 T07C4.3 F39G3.5 hpo-34 F09F7.5 sar-1 yop-1 unc-93 unc-84 rps-9 F26F2.3
nhr-111 ZC247.1 F52C6.2 eif-2Bbeta pqn-54 pfd-2 sma-1 C14F11.4 ech-6 sli-1 F09B9.4 frm-1 cnp-2 lec-1 sgt-1 car-1
